# MAMMARY-DIGITAL-NAIL SYNDROME

Organism: Homo sapiens
Source: Harmonizome dataset CTD Gene-Disease Associations
Set type: disease
Association: gene-disease associations by manual literature curation
Measurement: association by literature curation

Mammary-digital-nail syndrome is a syndromic limb malformation characterized by congenital onychodystrophy/anonychia, brachydactyly of the fifth finger, digitalization of the thumbs, with absence or hypoplasia of the distal phalanges of the hands and feet in association with juvenile hypertrophy of the breast with gigantomastia in peripubertal females. (Orphanet Rare Disease Ontology, Orphanet_238744)

Genes (1):
- MDNS (Mammary-digital-nail syndrome)

Link: http://ctdbase.org/detail.go?type=disease&acc=OMIM:613689
